Organism: Homo sapiens
Source: Harmonizome dataset InterPro Predicted Protein Domain Annotations
Set type: protein domain
Association: protein-protein domain associations by sequence similarity to domain signatures
Measurement: association by computational motif search

Genes (12):
- FBXO30 (F-box protein 30)
- FBXO40 (F-box protein 40)
- PDZRN3 (PDZ domain containing ring finger 3)
- PDZRN4 (PDZ domain containing ring finger 4)
- RNF151 (ring finger protein 151)
- RNF41 (ring finger protein 41)
- SIAH1 (siah E3 ubiquitin protein ligase 1)
- SIAH2 (siah E3 ubiquitin protein ligase 2)
- TRAF3 (TNF receptor associated factor 3)
- TRAF4 (TNF receptor associated factor 4)
- TRAF5 (TNF receptor associated factor 5)
- TRAF7 (TNF receptor associated factor 7)

Gene list: SIAH-type domain
Link: https://www.ebi.ac.uk/interpro/entry/IPR013323
